Organism: Arabidopsis thaliana
Source: AGRIS AtRegNet

Confirmed direct targets, PMID 25533953 (2):
IRX6, 4CL1

Unconfirmed direct targets, repressed, PMID 12084834 (1):
- EM1 (Stress induced protein)

Transcription factor: EEL (AT2G41070)
